Organism: Homo sapiens
Source: Harmonizome dataset DISEASES Text-mining Gene-Disease Association Evidence Scores
Set type: disease
Association: gene-disease associations from automated text-mining of biomedical literature
Measurement: association by text-mining

Genes (17):
- TSGA10 (testis specific 10)
- SYCP3 (synaptonemal complex protein 3)
- RRAS (RAS related)
- MRI1 (methylthioribose-1-phosphate isomerase 1)
- GFAP (glial fibrillary acidic protein)
- TP53 (tumor protein p53)
- TAT (tyrosine aminotransferase)
- PTGS1 (prostaglandin-endoperoxide synthase 1)
- ENO2 (enolase 2)
- SEBOX (SEBOX homeobox)
- ERCC1 (ERCC excision repair 1, endonuclease non-catalytic subunit)
- IDH1 (isocitrate dehydrogenase (NADP(+)) 1)
- ITGA2 (integrin subunit alpha 2)
- TERT (telomerase reverse transcriptase)
- CXCL12 (C-X-C motif chemokine ligand 12)
- ITGAM (integrin subunit alpha M)
- SYP (synaptophysin)

Gene list: gemistocytic astrocytoma
